microRNA set: mir-1789
Species: Gallus gallus
Database: miEAA, miRBase Family precursor

microRNAs (1):
- gga-mir-1789
